GOBP_ALPHA_BETA_T_CELL_DIFFERENTIATION
Homo sapiens, MSigDB 2026.2.Hs, GO biological process

alpha-beta T cell differentiation

Exact source: GO:0046632

Members (125):
- ANXA1 (annexin A1)
- AP3B1 (adaptor related protein complex 3 subunit beta 1)
- ASCL2 (achaete-scute family bHLH transcription factor 2)
- ATF2 (activating transcription factor 2)
- ATP7A (ATPase copper transporting alpha)
- BATF (basic leucine zipper ATF-like transcription factor)
- BRD2 (bromodomain containing 2)
- BRD4 (bromodomain containing 4)
- CBFB (core-binding factor subunit beta)
- CCL19 (C-C motif chemokine ligand 19)
- CD69 (CD69 molecule)
- CD80 (CD80 molecule)
- CD86 (CD86 molecule)
- CRACR2A (calcium release activated channel regulator 2A)
- CTSL (cathepsin L)
- ENTPD7 (ectonucleoside triphosphate diphosphohydrolase 7)
- EOMES (eomesodermin)
- EP300 (EP300 lysine acetyltransferase)
- FOXP1 (forkhead box P1)
- FOXP3 (forkhead box P3)
- GATA3 (GATA binding protein 3)
- GLI3 (GLI family zinc finger 3)
- GPR183 (G protein-coupled receptor 183)
- GPR65 (G protein-coupled receptor 65)
- HLA-DRA (major histocompatibility complex, class II, DR alpha)
- HLA-DRB1 (major histocompatibility complex, class II, DR beta 1)
- HMGB1 (high mobility group box 1)
- ICOS (inducible T cell costimulator)
- ICOSLG (inducible T cell costimulator ligand)
- IHH (Indian hedgehog signaling molecule)
- IL10 (interleukin 10)
- IL12B (interleukin 12B)
- IL12RB1 (interleukin 12 receptor subunit beta 1)
- IL18 (interleukin 18)
- IL18R1 (interleukin 18 receptor 1)
- IL18RAP (interleukin 18 receptor accessory protein)
- IL2 (interleukin 2)
- IL21 (interleukin 21)
- IL23A (interleukin 23 subunit alpha)
- IL23R (interleukin 23 receptor)
- IL27 (interleukin 27)
- IL6 (interleukin 6)
- IL6R (interleukin 6 receptor)
- IL6ST (interleukin 6 cytokine family signal transducer)
- IRF4 (interferon regulatory factor 4)
- ITK (IL2 inducible T cell kinase)
- JAK1 (Janus kinase 1)
- JAK3 (Janus kinase 3)
- JUNB (JunB proto-oncogene, AP-1 transcription factor subunit)
- KCNK18 (potassium two pore domain channel subfamily K member 18)
- KLHL25 (kelch like family member 25)
- KMT2A (lysine methyltransferase 2A)
- LEF1 (lymphoid enhancer binding factor 1)
- LGALS1 (galectin 1)
- LILRB4 (leukocyte immunoglobulin like receptor B4)
- LOXL3 (lysyl oxidase like 3)
- LY9 (lymphocyte antigen 9)
- MALT1 (MALT1 paracaspase)
- MEN1 (menin 1)
- MIR21 (microRNA 21)
- MTOR (mechanistic target of rapamycin kinase)
- MYB (MYB proto-oncogene, transcription factor)
- NCKAP1L (NCK associated protein 1 like)
- NFKBID (NFKB inhibitor delta)
- NFKBIZ (NFKB inhibitor zeta)
- NKAP (NFKB activating protein)
- NLRP3 (NLR family pyrin domain containing 3)
- OPA1 (OPA1 mitochondrial dynamin like GTPase)
- PDP2 (pyruvate dehydrogenase phosphatase catalytic subunit 2)
- PIK3R1 (phosphoinositide-3-kinase regulatory subunit 1)
- PNP (purine nucleoside phosphorylase)
- PRDM1 (PR/SET domain 1)
- PRKCZ (protein kinase C zeta)
- PSMA1 (proteasome 20S subunit alpha 1)
- PSMA2 (proteasome 20S subunit alpha 2)
- PSMA3 (proteasome 20S subunit alpha 3)
- PSMA4 (proteasome 20S subunit alpha 4)
- PSMA5 (proteasome 20S subunit alpha 5)
- PSMA6 (proteasome 20S subunit alpha 6)
- PSMA7 (proteasome 20S subunit alpha 7)
- PSMB1 (proteasome 20S subunit beta 1)
- PSMB10 (proteasome 20S subunit beta 10)
- PSMB11 (proteasome subunit beta 11)
- PSMB2 (proteasome 20S subunit beta 2)
- PSMB3 (proteasome 20S subunit beta 3)
- PSMB4 (proteasome 20S subunit beta 4)
- PSMB8 (proteasome 20S subunit beta 8)
- PSMB9 (proteasome 20S subunit beta 9)
- PTCRA (pre T cell antigen receptor alpha)
- PTGER4 (prostaglandin E receptor 4)
- RARA (retinoic acid receptor alpha)
- RC3H1 (ring finger and CCCH-type domains 1)
- RC3H2 (ring finger and CCCH-type domains 2)
- RHOA (ras homolog family member A)
- RORA (RAR related orphan receptor A)
- RORC (RAR related orphan receptor C)
- RSAD2 (radical S-adenosyl methionine domain containing 2)
- RUNX1 (RUNX family transcription factor 1)
- RUNX3 (RUNX family transcription factor 3)
- SEMA4A (semaphorin 4A)
- SH3RF1 (SH3 domain containing ring finger 1)
- SHH (sonic hedgehog signaling molecule)
- SLAMF6 (SLAM family member 6)
- SLC4A2 (solute carrier family 4 member 2)
- SMAD7 (SMAD family member 7)
- SOCS1 (suppressor of cytokine signaling 1)
- SOCS3 (suppressor of cytokine signaling 3)
- SOCS5 (suppressor of cytokine signaling 5)
- SPN (sialophorin)
- STAT3 (signal transducer and activator of transcription 3)
- STAT4 (signal transducer and activator of transcription 4)
- STAT5A (signal transducer and activator of transcription 5A)
- TBK1 (TANK binding kinase 1)
- TBX21 (T-box transcription factor 21)
- TGFBR2 (transforming growth factor beta receptor 2)
- TMEM98 (transmembrane protein 98)
- TNFSF18 (TNF superfamily member 18)
- TNFSF4 (TNF superfamily member 4)
- TNFSF8 (TNF superfamily member 8)
- TOX (thymocyte selection associated high mobility group box)
- ZBTB16 (zinc finger and BTB domain containing 16)
- ZBTB7B (zinc finger and BTB domain containing 7B)
- ZC3H12A (zinc finger CCCH-type containing 12A)
- ZFPM1 (zinc finger protein, FOG family member 1)
- ZNF683 (zinc finger protein 683)
